Organism: Homo sapiens
Source: Enrichr library DisGeNET
Set type: genes associated with a disease
Resource: https://www.disgenet.org

Genes (162):
ABCA1, ACKR3, ACTA2, ACTN4, ADAM9, AKT1, ALK, ANGPTL4, ANXA1, APC, AREG, ATG16L1, BARD1, BDNF, BRAF, BRCA1, CASC15, CAV1, CAVIN3, CCL2, CCL28, CCL7, CCR2, CCR4, CD24,
CD274, CD44, CD68, CDH1, CDH2, CDKN2A, CLSPN, COL18A1, COX8A, CSF2, CXCL12, CXCL8, CXCR4, DCX, DDX53, DSC2, DVL1, DVL3, EGF, EGFR, EML4, EPHB2, ERBB2, ERBB3, ERBB4,
ESR1, EZH2, FGFR1, FOXA1, FOXC1, FZR1, HERC5, HK2, HOXD@, HPSE, HSP90B1, HYAL1, IGF1, IL31RA, INHBC, KCNA3, KCNMA1, KDR, KIF5B, KIFC1, KISS1, KIT, KLF4, KNG1, KRAS,
LAMC2, LDHA, LILRB1, LPAR6, MALAT1, MAP2K4, MAP2K7, MAPK1, MELTF, MET, MGMT, MIR10B, MIR1258, MIR145, MIR19A, MIR20B, MIR21, MIR328, MIR330, MIR375, MIR590, MIR95, MLLT11, MMP1, MMP14,
MMP2, MMP3, MMP7, MMP9, MT-CO2, MTOR, NES, NFKB1, NKX2-1, NOTCH1, NR1I3, NRAS, NRG1, NTN1, PGR, PIK3CA, PIK3CB, PIK3CD, PIK3CG, PKNOX1, PLEKHA5, PLG, PLK1, PLXND1, PRAME,
PRKCA, PROX1, PTEN, PTGS2, PTX3, RAD51, RAF1, RASD2, RASSF1, RASSF2, RASSF6, RET, ROBO1, RSS, SCLC1, SERPINB2, SLC5A5, SLIT2, SMAD6, SMS, SOCS1, ST6GALNAC5, STAT3, STK11, TAT,
TGFA, TNF, TNFRSF12A, TOPBP1, TP53, TPR, TUBB3, USP4, VEGFA, WDTC1, ZEB2, ZHX2

Set: Metastatic malignant neoplasm to brain
